microRNA set: mRNA methyltransferase activity (GO:0008174)
Species: Homo sapiens
Database: miEAA, GO Annotations indirect mature

microRNAs (104):
- hsa-miR-5589-5p
- hsa-miR-548b-5p
- hsa-miR-302d-3p
- hsa-miR-4735-5p
- hsa-miR-5193
- hsa-miR-548h-5p
- hsa-miR-548i
- hsa-miR-4803
- hsa-miR-513a-5p
- hsa-miR-548c-5p
- hsa-miR-6823-5p
- hsa-miR-218-5p
- hsa-miR-548au-5p
- hsa-miR-3149
- hsa-miR-548d-5p
- hsa-miR-548y
- hsa-miR-520h
- hsa-miR-1299
- hsa-miR-106b-5p
- hsa-miR-520a-3p
- hsa-miR-372-3p
- hsa-miR-548o-5p
- hsa-miR-4252
- hsa-miR-548a-5p
- hsa-miR-548bb-5p
- hsa-miR-6506-5p
- hsa-miR-150-5p
- hsa-miR-5089-5p
- hsa-miR-29b-2-5p
- hsa-miR-193a-5p
- hsa-miR-619-5p
- hsa-miR-93-5p
- hsa-miR-656-3p
- hsa-miR-6720-5p
- hsa-miR-4668-5p
- hsa-miR-4731-5p
- hsa-miR-664a-5p
- hsa-miR-3681-3p
- hsa-miR-548w
- hsa-miR-548ad-5p
- hsa-miR-302c-3p
- hsa-miR-766-3p
- hsa-miR-4524a-3p
- hsa-miR-6512-3p
- hsa-miR-373-3p
- hsa-miR-520c-3p
- hsa-miR-106a-5p
- hsa-miR-519d-3p
- hsa-miR-520d-3p
- hsa-miR-5701
- hsa-miR-126-5p
- hsa-miR-216a-3p
- hsa-miR-302b-3p
- hsa-miR-20b-5p
- hsa-miR-27b-3p
- hsa-miR-512-3p
- hsa-miR-20a-5p
- hsa-miR-302a-3p
- hsa-miR-1206
- hsa-miR-5007-3p
- hsa-miR-6853-3p
- hsa-miR-590-3p
- hsa-miR-520e-3p
- hsa-miR-4795-3p
- hsa-miR-548ae-5p
- hsa-miR-548ar-5p
- hsa-miR-5706
- hsa-miR-548ak
- hsa-miR-7107-5p
- hsa-miR-6742-3p
- hsa-miR-548ap-5p
- hsa-miR-4793-3p
- hsa-miR-4775
- hsa-miR-128-3p
- hsa-miR-411-5p
- hsa-miR-548am-5p
- hsa-miR-7703
- hsa-miR-6741-5p
- hsa-miR-17-5p
- hsa-miR-129-5p
- hsa-miR-1234-3p
- hsa-miR-526b-3p
- hsa-miR-548ay-5p
- hsa-miR-4782-5p
- hsa-miR-27a-3p
- hsa-miR-508-5p
- hsa-miR-6832-5p
- hsa-miR-6128
- hsa-miR-186-3p
- hsa-miR-548n
- hsa-miR-548j-5p
- hsa-miR-559
- hsa-miR-548aq-5p
- hsa-miR-302e
- hsa-miR-548as-5p
- hsa-miR-875-3p
- hsa-miR-661
- hsa-miR-520b-3p
- hsa-miR-520g-3p
- hsa-miR-516b-5p
- hsa-miR-4794
- hsa-miR-6776-5p
- hsa-miR-548ab
- hsa-miR-4524b-3p
